Organism: Rattus norvegicus
Source: Rat Genome Database disease ontology annotations
Evidence codes: ISO sequence orthology

Genes annotated directly (1):
- Brat1 (BRCA1-associated ATM activator 1): ISO from OMIM; ISO from ClinVar PMID:16199547

Disease: Rigidity and Multifocal Seizure Syndrome, Lethal Neonatal
Identifier: DOID:9003268
Synonyms: LETHAL NEURODEVELOPMENTAL DISORDER; NEONATAL-ONSET ENCEPHALOPATHY WITH RIGIDITY AND SEIZURES; RMFSL
Parent terms: is a visual epilepsy
